Gene list: gp78
Species: Homo sapiens
Database: Harmonizome dataset GeneRIF Biological Term Annotations
Set type: biological term
Association: gene-biological term associations from literature-supported statements describing functions of genes
Measurement: association by literature curation

Genes (19):
- TRIM25 (tripartite motif containing 25)
- SYVN1 (synoviolin 1)
- UBC (ubiquitin C)
- GPI (glucose-6-phosphate isomerase)
- MFN1 (mitofusin 1)
- ATXN3 (ataxin 3)
- PRNP (prion protein (Kanno blood group))
- CD82 (CD82 molecule)
- UFD1 (ubiquitin recognition factor in ER associated degradation 1)
- INSIG1 (insulin induced gene 1)
- SERPINI1 (serpin family I member 1)
- MAVS (mitochondrial antiviral signaling protein)
- AMFR (autocrine motility factor receptor)
- VCP (valosin containing protein)
- SOD1 (superoxide dismutase 1)
- HMGCR (3-hydroxy-3-methylglutaryl-CoA reductase)
- APOB (apolipoprotein B)
- CFTR (CF transmembrane conductance regulator)
- SERPINA1 (serpin family A member 1)
